Set: PTMS
Species: Homo sapiens
Database: Harmonizome dataset Pathway Commons Protein-Protein Interactions
Description: parathymosin.  (NCBI Entrez Gene Database, 5763)
Link: http://www.ncbi.nlm.nih.gov/gene/5763
Set type: interacting protein
Association: protein-protein associations from low-throughput or high-throughput protein-protein interaction data
Measurement: association by data aggregation

Genes (56):
- ADSS2 (adenylosuccinate synthase 2)
- ANXA5 (annexin A5)
- APP (amyloid beta precursor protein)
- C1QBP (complement C1q binding protein)
- CBX3 (chromobox 3)
- CLNS1A (chloride nucleotide-sensitive channel 1A)
- CREBBP (CREB binding lysine acetyltransferase)
- DCK (deoxycytidine kinase)
- DSTN (destrin, actin depolymerizing factor)
- EDC4 (enhancer of mRNA decapping 4)
- EIF4B (eukaryotic translation initiation factor 4B)
- EIF5A (eukaryotic translation initiation factor 5A)
- EP300 (EP300 lysine acetyltransferase)
- FUS (FUS DNA/RNA binding protein)
- GET4 (guided entry of tail-anchored proteins factor 4)
- HAUS1 (HAUS augmin like complex subunit 1)
- HAUS2 (HAUS augmin like complex subunit 2)
- HAUS3 (HAUS augmin like complex subunit 3)
- HAUS4 (HAUS augmin like complex subunit 4)
- HAUS5 (HAUS augmin like complex subunit 5)
- HAUS6 (HAUS augmin like complex subunit 6)
- HAUS7 (HAUS augmin like complex subunit 7)
- HAUS8 (HAUS augmin like complex subunit 8)
- HMGB1 (high mobility group box 1)
- HSPD1 (heat shock protein family D (Hsp60) member 1)
- HSPE1 (heat shock protein family E (Hsp10) member 1)
- IDH1 (isocitrate dehydrogenase (NADP(+)) 1)
- LAGE3 (L antigen family member 3)
- MYB (MYB proto-oncogene, transcription factor)
- NACA4P (NACA family member 4, pseudogene)
- NKX3-1 (NK3 homeobox 1)
- NR3C1 (nuclear receptor subfamily 3 group C member 1)
- NUBP2 (NUBP iron-sulfur cluster assembly factor 2, cytosolic)
- NUDCD2 (NudC domain containing 2)
- OXCT1 (3-oxoacid CoA-transferase 1)
- PARP2 (poly(ADP-ribose) polymerase 2)
- PDS5A (PDS5 cohesin associated factor A)
- PHPT1 (phosphohistidine phosphatase 1)
- PPIA (peptidylprolyl isomerase A)
- PRDX5 (peroxiredoxin 5)
- PTMA (prothymosin alpha)
- PYGM (glycogen phosphorylase, muscle associated)
- RBBP7 (RB binding protein 7, chromatin remodeling factor)
- RXRB (retinoid X receptor beta)
- SCHIP1 (schwannomin interacting protein 1)
- SERBP1 (SERPINE1 mRNA binding protein 1)
- SERPINB12 (serpin family B member 12)
- SMAD2 (SMAD family member 2)
- TALDO1 (transaldolase 1)
- THOP1 (thimet oligopeptidase 1)
- TPM2 (tropomyosin 2)
- TUBG1 (tubulin gamma 1)
- TUBG2 (tubulin gamma 2)
- UBC (ubiquitin C)
- WDR1 (WD repeat domain 1)
- ZNF24 (zinc finger protein 24)
